positive regulation of neutrophil migration
Mus musculus, Gene Ontology annotations

Any process that activates or increases the frequency, rate or extent of neutrophil migration.

Identifier: GO:1902624
Synonyms: up regulation of neutrophil migration; up-regulation of neutrophil migration; upregulation of neutrophil migration
Parent terms: is a positive regulation of leukocyte migration; is a regulation of neutrophil migration
Regulates: positively regulates neutrophil migration
Child terms with annotated genes: positive regulation of neutrophil chemotaxis (31); positive regulation of neutrophil extravasation (9)
Aspect: biological process
Evidence codes: IDA direct assay; IEA electronic annotation; IMP mutant phenotype; ISO sequence orthology; ISS sequence or structural similarity

Genes annotated directly (6):
- Fut4 (fucosyltransferase 4): involved in, IMP PMID:11485743
- Fut7 (fucosyltransferase 7): involved in, IMP PMID:11485743
- Il1a (interleukin 1 alpha): involved in, ISO
- Mrgprb2 (MAS-related GPR, member B2): involved in, IDA PMID:30686732
- Nckap1l (NCK associated protein 1 like): involved in, ISS; IEA; ISO
- Rtn4 (reticulon 4): involved in, IMP PMID:21183689

Further genes annotated to more specific terms (37):
- Adam8 (a disintegrin and metallopeptidase domain 8)
- C1qbp (complement component 1, q subcomponent binding protein)
- C3ar1 (complement component 3a receptor 1)
- C5ar1 (complement component 5a receptor 1)
- Camk1d (calcium/calmodulin-dependent protein kinase ID)
- Ccl19 (C-C motif chemokine ligand 19)
- Ccl21a (C-C motif chemokine ligand 21 (serine))
- Ccl21b (C-C motif chemokine ligand 21B (leucine))
- Ccr7 (C-C motif chemokine receptor 7)
- Cd74 (CD74 antigen (invariant polypeptide of major histocompatibility complex, class II antigen-associated))
- Cd99 (CD99 antigen)
- Cd99l2 (CD99 antigen-like 2)
- Cxcr2 (C-X-C motif chemokine receptor 2)
- Dapk2 (death-associated protein kinase 2)
- Dnm1l (dynamin 1-like)
- Dysf (dysferlin)
- Edn1 (endothelin 1)
- Ednra (endothelin receptor type A)
- Il1b (interleukin 1 beta)
- Il1r1 (interleukin 1 receptor, type I)
- Il23a (interleukin 23, alpha subunit p19)
- Lbp (lipopolysaccharide binding protein)
- Mcu (mitochondrial calcium uniporter)
- Mdk (midkine)
- Mospd2 (motile sperm domain containing 2)
- Myo1f (myosin IF)
- Pawr (pro-apoptotic WT1 regulator)
- Perp (PERP, TP53 apoptosis effector)
- Ptger3 (prostaglandin E receptor 3 (subtype EP3))
- Ptger4 (prostaglandin E receptor 4 (subtype EP4))
- Rac1 (Rac family small GTPase 1)
- Rac2 (Rac family small GTPase 2)
- Ripor2 (RHO family interacting cell polarization regulator 2)
- Sell (selectin, lymphocyte)
- Thbs4 (thrombospondin 4)
- Tirap (toll-interleukin 1 receptor (TIR) domain-containing adaptor protein)
- Xcl1 (chemokine (C motif) ligand 1)
